Set: PMC7786291-Table 1.xlsx-Table S1-Supplementary Table 1 ETV7-related Genes In The TCGA SKCM Data Set ETV7
Species: Homo sapiens
Database: Enrichr library Rummagene transcription factors
Study: PMC7786291
Set type: gene sets mined from supplementary tables of open-access papers
Resource: https://rummagene.com/

Genes (594):
ABCD2, ABI3, ACAP1, ACSL5, ACY3, ADAMDEC1, ADAP2, ADGRG5, AIF1, AIM2, AKAP5, AKNA, ALOX5, ANKRD22, AOAH, APBB1IP, APOBEC3B, APOBEC3D, APOBEC3F, APOBEC3G, APOBEC3H, APOBR, APOL1, APOL2, APOL3,
APOL4, APOL6, ARHGAP25, ARHGAP27, ARHGAP30, ARHGAP45, ARHGAP9, ARHGDIB, ARL11, ARRDC5, ASCL2, B2M, BATF, BATF2, BCL11B, BCL2L14, BIN2, BIRC3, BLNK, BST2, BTK, BTLA, C1QA, C1QB, C1QC,
C1R, C1S, C2, C3AR1, CALHM6, CARD11, CARMIL2, CASP4, CASP5, CCDC69, CCDC88B, CCL18, CCL2, CCL25, CCL3, CCL3L1, CCL3L3, CCL4, CCL4L1, CCL4L2, CCL5, CCL8, CCR1, CCR2, CCR5,
CCR7, CCR8, CCRL2, CD14, CD180, CD2, CD200R1, CD200R1L, CD226, CD244, CD247, CD27, CD274, CD300A, CD300C, CD300LF, CD37, CD38, CD3D, CD3E, CD3G, CD4, CD40, CD48, CD5,
CD52, CD53, CD6, CD69, CD7, CD72, CD74, CD79A, CD80, CD84, CD86, CD8A, CD8B, CD8B2, CD96, CEACAM21, CEACAM3, CEACAM4, CFB, CIITA, CLEC10A, CLEC12A, CLEC4A, CLEC4E, CLEC6A,
CLEC7A, CMKLR1, CMPK2, CORO1A, CR1, CR1L, CRIP1, CRTAM, CSF1, CSF1R, CSF2RB, CSF3R, CST7, CTSS, CTSW, CXCL10, CXCL11, CXCL13, CXCL9, CXCR3, CXCR6, CYBB, CYTH4, CYTIP, DAPP1,
DDX60, DEF6, DENND1C, DENND2D, DHX58, DNAJC5B, DOCK2, DOCK8, DOK2, DOK3, DRAM1, DTHD1, DTX3L, EBI3, EPSTI1, EVI2B, EXOC3L4, FASLG, FBP1, FBXO6, FCER1G, FCGR1A, FCGR1BP, FCGR3A, FCGR3B,
FCN1, FCN2, FCRL3, FCRL5, FCRL6, FGD2, FGD3, FGL2, FGR, FLT3LG, FLVCR2, FMNL1, FOXP3, FPR2, FPR3, FUT7, FYB1, GAB3, GATA3, GBP1, GBP2, GBP3, GBP5, GCH1, GCNT1,
GFI1, GGTA1, GIMAP1, GIMAP4, GIMAP5, GIMAP6, GIMAP7, GIMAP8, GLRX, GMFG, GNGT2, GPBAR1, GPR132, GPR141, GPR171, GPR174, GPR18, GPR31, GPR65, GPR84, GRIN3A, GTSF1L, GZMA, GZMB, GZMH,
GZMK, HAPLN3, HAVCR2, HCK, HCLS1, HCST, HEATR9, HK3, HLA-DMA, HLA-DMB, HLA-DOA, HLA-DOB, HLA-DQA1, HLA-DQA2, HLA-DQB1, HLA-DQB2, HLA-DRA, HLA-DRB1, HLA-DRB3, HLA-DRB4, HLA-DRB5, HSD11B1, HSH2D, HTRA4, HVCN1,
ICOS, IDO1, IFI27, IFI27L1, IFI27L2, IFI30, IFI35, IFI44L, IFIH1, IFIT2, IFIT3, IFITM1, IFITM3, IFNG, IGFLR1, IGSF6, IKZF1, IKZF3, IL10RA, IL12RB1, IL15, IL15RA, IL18, IL18BP, IL18RAP,
IL21R, IL27, IL2RA, IL2RB, IL2RG, IL4I1, INPP5D, INSL3, IPCEF1, IRAG2, IRF1, IRF2, IRF5, IRF8, IRF9, ISG15, ITGAL, ITGB2, ITGB7, ITK, ITM2A, JAK3, JAKMIP1, JAML, JCHAIN,
KIR2DL1, KIR2DL2, KIR2DL3, KIR2DL4, KIR2DL5A, KIR2DL5B, KIR2DP1, KIR2DS1, KIR2DS2, KIR2DS3, KIR2DS4, KIR2DS5, KIR3DL1, KIR3DL2, KIR3DL3, KIR3DP1, KIR3DS1, KLHDC7B, KLRB1, KLRC1, KLRC4, KLRD1, LAG3, LAIR1, LAIR2,
LAMP3, LAP3, LAPTM5, LAT2, LAX1, LCK, LCP1, LCP2, LGALS2, LGALS9, LGALS9B, LGALS9C, LILRA1, LILRA2, LILRA3, LILRA4, LILRA5, LILRA6, LILRB1, LILRB2, LILRB5, LPAR5, LRRC25, LSP1, LST1,
LTA, LTB, LY75, LY75-CD302, LY86, LY9, LYN, LYZ, MAP4K1, MCUB, MEFV, MEI1, MFNG, MLKL, MNDA, MPEG1, MS4A4A, MS4A4E, MS4A6A, MS4A6E, MSR1, MX1, MX2, MYO1F, MYO1G,
MYO7A, MZB1, NCF1, NCF1B, NCF1C, NCF2, NCF4, NCKAP1L, NCR3, NEUROG3, NFAM1, NFKBIA, NKG7, NLRC3, NLRC5, NMI, NOD2, NUAK2, NUGGC, OAS1, OAS2, OAS3, OASL, OSCAR, P2RY10,
P2RY13, P2RY6, PARP12, PARP14, PARP9, PARVG, PATL2, PCED1B, PDCD1, PDCD1LG2, PHF11, PIK3AP1, PIK3R5, PIK3R6, PILRB, PIM2, PLA2G2D, PLEK, POU2AF1, PPP1R16B, PRAM1, PRDM1, PRF1, PRKCQ, PSD4,
PSMB10, PSMB8, PSMB9, PSME1, PSME2, PSTPIP1, PSTPIP2, PTAFR, PTGER2, PTGER4, PTK2B, PTPN22, PTPN6, PTPN7, PTPRC, PYHIN1, RAB37, RAC2, RASAL3, RASGRP1, RASSF4, RASSF5, RCSD1, REC8, RELB,
RGS18, RHOH, RIPK3, RNASE6, RNF213, RSAD2, RUFY4, S1PR4, SAMD3, SAMD9L, SAMHD1, SAMSN1, SASH3, SCIMP, SECTM1, SELL, SELPLG, SEMA4A, SEMA4D, SEPTIN1, SERPINA1, SERPINB9, SERPING1, SH2D1A, SH2D2A,
SIGLEC1, SIGLEC10, SIGLEC11, SIGLEC14, SIGLEC16, SIGLEC24P, SIGLEC5, SIGLECL1, SIRPB1, SIRPD, SIRPG, SIT1, SKAP1, SLA, SLA2, SLAMF1, SLAMF6, SLAMF7, SLAMF8, SLC15A3, SLC27A2, SLC7A7, SLFN12, SLFN12L, SMCO4,
SMTNL1, SNX20, SOCS1, SOD2, SOWAHD, SP140, SP140L, SPI1, SPN, SPOCK2, SQOR, SRGN, ST8SIA4, STAC3, STAT1, STAT4, STX11, SUSD3, SYTL3, TAGAP, TAP1, TAP2, TAPBP, TAPBPL, TASL,
TBC1D10C, TBX21, TESPA1, TFEC, THEMIS, TIFAB, TIGIT, TIPE2, TLR2, TLR7, TLR8, TMC8, TMEM150B, TMEM156, TMEM176A, TMEM176B, TMEM273, TMSB4X, TNF, TNFAIP2, TNFAIP8, TNFRSF17, TNFRSF18, TNFRSF1B, TNFRSF9,
TNFSF10, TNFSF13B, TNFSF14, TNFSF8, TNIP3, TOGARAM2, TOX, TOX2, TRAF3IP3, TRAFD1, TRANK1, TRAT1, TRIM14, TRIM21, TRIM69, TTC24, TYMP, TYROBP, UBA7, UBASH3A, UBD, UBE2L6, UCP2, VAMP5, VAMP8,
VAV1, VCAM1, VSIG4, VSIR, WARS1, WAS, WDFY4, XAF1, XCL1, XCL2, XCR1, XIRP1, ZAP70, ZBP1, ZBTB32, ZC3H12D, ZMYND15, ZNF683, ZNF831
